Organism: Homo sapiens
Source: Harmonizome dataset GO Biological Process Annotations
Set type: biological process
Association: gene-biological process associations from curated gene annotations
Measurement: association by literature curation

Genes (7):
- AKR1B10 (aldo-keto reductase family 1 member B10)
- AKR1C3 (aldo-keto reductase family 1 member C3)
- BCO2 (beta-carotene oxygenase 2)
- CYP26A1 (cytochrome P450 family 26 subfamily A member 1)
- CYP26B1 (cytochrome P450 family 26 subfamily B member 1)
- CYP26C1 (cytochrome P450 family 26 subfamily C member 1)
- SRD5A3 (steroid 5 alpha-reductase 3)

Set: isoprenoid catabolic process
The chemical reactions and pathways resulting in the breakdown of any isoprenoid compound, isoprene (2-methylbuta-1,3-diene) or compounds containing or derived from linked isoprene (3-methyl-2-butenylene) residues. (Gene Ontology, GO_0008300)
Link: http://amigo.geneontology.org/amigo/term/GO:0008300
